Organism: Danio rerio
Source: ZFIN single-gene phenotypes, by affected structure or process
Aspect: biological process

Genes whose perturbation gives this phenotype (1):
- slc4a1b (solute carrier family 4 member 1b (Diego blood group)): (process quality) WT + MO1-slc4a1b ZDB-PUB-101209-7

Phenotype: regulation of pH
Any process involved in the maintenance of an internal equilibrium of hydrogen ions, thereby modulating the internal pH, within an organism or cell.
Identifier: GO:0006885
Synonyms: hydrogen ion homeostasis
Parent terms: is a monoatomic cation homeostasis; is a biological regulation
